# neural tube defect

Organism: Drosophila melanogaster
Source: Alliance of Genome Resources disease annotations
Evidence codes: IEA electronic annotation

A physical disorder characterized by incomplete closure of the neural tube.

Associated genes (13):
- arr (arrow): implicated via orthology, IEA based on Lrp6 (Mmu)
- Bhmt (Betaine-homocysteine S-methyltransferase): implicated via orthology, IEA based on MTR (Hsa)
- byn (brachyenteron): implicated via orthology, IEA based on TBXT (Hsa)
- Cbs (Cystathionine beta-synthase): implicated via orthology, IEA based on CBS (Hsa)
- CG10621 (uncharacterized protein): implicated via orthology, IEA based on MTR (Hsa)
- CG14882 (uncharacterized protein): implicated via orthology, IEA based on MTRR (Hsa)
- CG7560 (uncharacterized protein): implicated via orthology, IEA based on MTHFR (Hsa); IEA based on Mthfr (Mmu)
- fy (fuzzy): implicated via orthology, IEA based on FUZ (Hsa)
- gsb (gooseberry): implicated via orthology, IEA based on Pax3 (Mmu)
- gsb-n (gooseberry-neuro): implicated via orthology, IEA based on Pax3 (Mmu)
- prd (paired): implicated via orthology, IEA based on Pax3 (Mmu)
- pug (pugilist): implicated via orthology, IEA based on MTHFD1 (Hsa), MTHFD1L (Hsa); IEA based on MTHFD1 (Hsa), Mthfd1l (Mmu)
- Vang (Van Gogh): implicated, CEA (PBac{UAS-Vang.R321L.Flagx3}unspecified) PMID:32234212; CEA (PBac{UAS-Vang.K415C.Flagx3}unspecified) PMID:32234212; CEA (PBac{UAS-Vang.V388T.Flagx3}unspecified) PMID:32234212; 4 more | implicated via orthology, IEA based on VANGL1 (Hsa), VANGL2 (Hsa), Vangl1 (Mmu), Vangl2 (Mmu)

Further genes annotated to more specific terms (32):
- Bap55 (Brahma associated protein 55kD)
- Cc2d2a (Coiled-coil and C2 domain containing 2A)
- Cep290 (Centrosomal protein 290kDa)
- CG11760 (uncharacterized protein)
- CG13248 (uncharacterized protein)
- CG15923 (uncharacterized protein)
- CG4820 (uncharacterized protein)
- CG5535 (uncharacterized protein)
- CG5708 (uncharacterized protein)
- CG7255 (uncharacterized protein)
- ci (cubitus interruptus)
- dikar (dikar)
- Dr (Drop)
- Glut1 (Glucose transporter 1)
- hbn (homeobrain)
- HisT (Histamine transporter)
- lz (lozenge)
- Mks1 (Meckel syndrome, type 1)
- N (Notch)
- neb (nebbish)
- Nuak (Nuak family kinase)
- opa (odd paired)
- Pph13 (PvuII-PstI homology 13)
- ptc (patched)
- Rrp1 (Recombination repair protein 1)
- run (runt)
- RunxA (Runt related A)
- RunxB (Runt related B)
- Sce (Sex combs extra)
- slif (slimfast)
- Su(z)12 (Su(z)12)
- TMEM216 (Transmembrane protein 216)

Identifier: DOID:0080074
Synonyms: Acrania; acranias; craniorachischises; Craniorachischisis; developmental neural tube defects; Diastematomyelia
Parent terms: is a physical disorder; is a Nervous System Malformations
Child terms with annotated genes: parietal foramina (3); myelomeningocele (1); anencephaly (9); spina bifida (21); Encephalocele (10)
